positive regulation of interleukin-18 production (GO:0032741)
Mus musculus, miEAA, GO Annotations indirect mature

microRNAs (7):
- mmu-miR-19a-3p
- mmu-miR-297a-5p
- mmu-miR-296-3p
- mmu-miR-124-3p
- mmu-miR-125b-5p
- mmu-miR-298-5p
- mmu-miR-351-5p
